Organism: Homo sapiens
Source: Gene Ontology annotations (part 1 of 2)
Aspect: molecular function
Evidence codes: IBA biological aspect of ancestor; IDA direct assay; IEA electronic annotation; IGI genetic interaction; IMP mutant phenotype; IPI physical interaction; ISS sequence or structural similarity; NAS non-traceable author statement; TAS traceable author statement

Genes annotated directly (300):
- AR: enables, IDA PMID:16728402; IDA PMID:25802280
- ARX: enables, IDA (has input LMO1) PMID:22194193; IDA (has input KDM5C) PMID:31691806; IEA
- ASCL1: enables, IDA PMID:11736660
- ASCL2: enables, IDA PMID:14561729
- ATF2: enables, IDA PMID:19861239; IEA
- ATF3: enables, IBA; IEA; ISS (has input UniProtKB:D3ZDH4; occurs in endothelial cell) PMID:18308734
- ATF4: contributes to, IEA | enables, ISS
- ATF6: enables, IDA (has input XBP1) PMID:24269637; IBA
- ATF6B: contributes to, IDA (has input HSPA5) PMID:11256944
- ATF7 (activating transcription factor 7): enables, IDA PMID:17264123; IDA PMID:8288576
- BATF3: enables, IDA PMID:15467742; IBA
- BCL11A: enables, IDA PMID:19153051; IBA
- BMAL2: enables, IDA PMID:15147242; IBA
- CALCOCO1: enables, IDA PMID:24245781
- CC2D1A: enables, IDA PMID:12917378; IBA
- CCAR1: enables, IDA PMID:24245781
- CDX1: enables, IDA PMID:15774940
- CDX2: enables, IDA PMID:15677472; IEA
- CDX4: enables, IDA PMID:21471217
- CEBPB: contributes to, IEA | enables, IBA; IEA
- CEBPE: enables, IDA PMID:10233885; IBA
- CLOCK: enables, IDA PMID:18411297; ISS; IEA
- CREB1: enables, IDA PMID:19861239; IDA PMID:9065434
- CREB3: enables, IDA PMID:16940180; IBA
- CRX: enables, IDA PMID:10625658; IBA
- CTCF: enables, IDA PMID:8649389; IBA
- CTCFL: enables, IDA PMID:16140944; IBA
- DACH1: enables, IDA PMID:20956529; IBA
- DDIT3: enables, IDA PMID:22065586; IBA
- DHX36: enables, IDA PMID:21586581; IDA PMID:21993297; IEA
- DHX9: enables, IDA PMID:11038348
- DLX4: enables, IDA PMID:11909945; IBA
- DNMT3A: enables, IDA PMID:19786833; IDA PMID:23042785
- DUX4: enables, IDA (has input NCBI_Gene:18740) PMID:17984056
- E2F4 (E2F transcription factor 4): enables, IDA PMID:10488129; IEA; IBA
- E2F8: enables, IDA PMID:16179649; IEA; IBA
- EBF4: enables, IDA PMID:35939714; IBA
- EEF1D: enables, IDA (has input SO:0001850) PMID:21597468
- EGR1: enables, IDA (has input RNAcentral:URS000039E1E1_9606; occurs in T cell) PMID:19307576; IDA PMID:20018936; IBA; IEA
- EGR2: enables, IDA PMID:12687019; IBA; IEA
- EHF: enables, IDA PMID:17027647
- ELF1: enables, IDA PMID:8756667; IEA
- ELF4: enables, IDA PMID:14625302
- ELK1: enables, IDA PMID:12750007; IEA
- ELK3: enables, IDA PMID:12788937
- ELK4: enables, IDA (has input FOS) PMID:11846562
- EN1: enables, IDA PMID:21672318; IBA
- EN2: enables, IBA; ISS PMID:12642491
- ERG: enables, IDA PMID:23093599
- ESR1: enables, IDA PMID:12047722; IDA (has input CRHBP) PMID:15345745
- ESR2: enables, IDA (has input CRHBP) PMID:15345745
- ESRRB: enables, ISS
- ETS1: enables, IDA (has input NCBI_Gene:53313) PMID:12119294
- ETS2: enables, IDA PMID:12637547
- ETV1: enables, IDA PMID:12750007
- ETV4: enables, IDA PMID:14625302
- FOS: enables, IDA PMID:30670568; IBA; IEA
- FOSL1: enables, IDA PMID:21673316; IBA
- FOXA1 (forkhead box A1): enables, IDA PMID:25802280; IBA; IEA
- FOXA2 (forkhead box A2): enables, IBA; ISS PMID:12642491
- FOXC2: enables, IDA PMID:20956529; IBA
- FOXI1: enables, IDA PMID:19214237; IBA; IEA
- FOXJ2: enables, IDA PMID:10777590; IBA
- FOXK2: enables, IDA PMID:9065434; IBA
- GABPA (GA binding protein transcription factor subunit alpha): enables, IDA PMID:12750007; IDA PMID:22306510; IEA
- GATA1: enables, IDA PMID:15920471; IMP (occurs in erythroid lineage cell; has input ENSEMBL:ENST00000252951) PMID:20133935; IDA PMID:24245781; IBA; 1 more
- GATA3: enables, IDA PMID:19674970; IBA; IEA
- GATA4: enables, IDA PMID:21220346; IBA; IEA
- GCM1: enables, IDA PMID:15385555; IBA
- GLI3: enables, IDA PMID:2118997; IBA
- GLIS3: enables, IBA; ISS PMID:14500813; ISS PMID:18263616
- GMEB1: enables, IDA PMID:10386584; IBA; IEA
- GRHL1: enables, IDA PMID:12175488; IBA
- GTF2IRD1: enables, IDA PMID:9774679
- GZF1: enables, IDA PMID:16049025; IMP PMID:16049025; IBA
- H2AZ1: enables, IDA PMID:19633671; IDA PMID:19834540; IDA PMID:23637611
- H3-3A: enables, IDA PMID:19633671
- HAND1 (heart and neural crest derivatives expressed 1): enables, IDA PMID:11802795
- HDAC1: enables, IGI with NKX3-1 (has input VEGFC) PMID:18974119
- HDAC4: enables, IDA PMID:24413532
- HDAC5: enables, IDA PMID:24413532
- HDAC6 (histone deacetylase 6): enables, IDA PMID:24413532
- HESX1: enables, IMP PMID:11748154; IDA PMID:26781211; IBA; IEA
- HHEX: enables, IDA PMID:15016828; IBA
- HIF1A: enables, IMP (occurs in ventricular cardiac muscle cell; part of positive regulation of miRNA transcription) PMID:33108349; IEA
- HIF3A: enables, IDA PMID:31768607
- HMGA1 (high mobility group AT-hook 1): enables, ISS (occurs in nucleus)
- HNF4G: enables, IDA PMID:12220531; IEA; IBA
- HOXA10 (homeobox A10): enables, IDA PMID:21471217; IBA
- HOXA5: enables, IDA PMID:10879542; IBA
- HOXA7: enables, IDA PMID:11435435; IBA
- HOXB1 (homeobox B1): contributes to, IEA | enables, IDA (has input NCBI_Gene:18424) PMID:9556594; IBA
- HOXB3: enables, IDA (has input NCBI_Gene:25628) PMID:7913891; IBA; IEA
- HOXB7: enables, IDA (has input FGF2) PMID:8756643; IBA
- HOXC11: enables, IDA PMID:9582375; IBA
- HOXC4: enables, IDA (has input IGH) PMID:15252056; IBA
- HSF1: enables, IDA PMID:8926278; IDA PMID:8972228; IBA; IEA
- HSF2: enables, IDA PMID:8972228; IBA; IEA
- HSF4: enables, IDA PMID:8972228; IBA; IEA
- INSM1: enables, IDA PMID:11842116; IDA PMID:16569215; IDA PMID:18417529; IBA
- IRF1: enables, IMP PMID:15509808; IDA PMID:18035482; IBA
- IRF3: enables, IMP (has input NCBI_Gene:15977) PMID:17560375; IDA (has input ISG15) PMID:8524823; IBA; IEA
- IRF4: enables, IDA PMID:12374808; IBA; IEA
- IRF7: enables, IDA PMID:17404045; IBA
- IRF8: enables, IDA PMID:1460054; IBA; IEA
- IRF9: enables, IMP (occurs in epithelial cell of lung; has input MX1; has input OAS1; has input ISG15) PMID:24882218; IBA; IEA
- IRX3 (iroquois homeobox 3): enables, IBA; IEA; ISS (occurs in cardiac Purkinje fiber; has input GJA5) PMID:21825130
- ISL1: enables, IDA PMID:19619559; IEA
- JUN: enables, IDA PMID:19861239; IBA; IEA
- KCNIP3: enables, IDA PMID:10078534; IBA
- KLF1: enables, IDA PMID:21539536; IBA
- KLF10: enables, IDA (has input ITGAD) PMID:15087465; IBA
- KLF12: enables, IDA PMID:10704285; IBA
- KLF15: enables, IDA PMID:19767294; IBA; IEA
- KLF4: enables, IDA PMID:20629177; IDA PMID:21539536; IBA; IEA
- KLF5: enables, IDA PMID:16595680; IBA; IEA
- KLF6: enables, IDA (has input ATF3) PMID:18755691; IBA; IEA
- KLF7: enables, IDA PMID:9774444; IBA
- KLF8: enables, IDA (has input HBB) PMID:10756197; IBA
- LEF1: enables, IDA PMID:16344550; IDA PMID:17063141; IDA PMID:18579517; IDA PMID:19351848; 7 more
- LITAF: enables, IDA (has input TNF) PMID:12655064
- LRRFIP1: enables, IDA (has input EGFR) PMID:14522076; IBA
- MAZ: enables, IDA (has input MYC; has input C2) PMID:1502157; IDA PMID:25487955; IBA; IEA
- MEF2A: enables, IDA PMID:7760790; ISS; IBA; IEA
- MEF2B: enables, IDA PMID:7760790; IBA
- MEIS2: enables, IDA PMID:10764806; IBA
- MEOX2: enables, IDA PMID:17074759; IBA
- MITF: enables, IDA PMID:14737107; IBA; IEA
- MIXL1: enables, ISS; IBA; IEA; ISS PMID:22164283
- MSC: enables, IDA PMID:9584154; IEA
- MTA1: enables, IDA PMID:21965678; IDA PMID:24413532; ISS
- MTF1: enables, IDA PMID:9582278; IBA; IEA
- MXD1: enables, IDA PMID:10723141; IBA
- MYB: enables, IDA PMID:25857263; IDA PMID:7987850; IBA; IEA
- MYBL1: enables, IDA PMID:7987850; IBA; IEA
- MYBL2: enables, IDA PMID:10770937; IBA; IEA
- MYC: enables, IDA PMID:10723141; IMP PMID:19786833; IBA
- MYCN: enables, IDA (has input PTK2) PMID:17327229; IBA
- MZF1: enables, IDA PMID:7579328; IBA
- NACC2: enables, IDA PMID:22926524; IBA
- NEUROG3: enables, IDA PMID:14576336; ISS; IEA
- NFAT5: enables, IDA PMID:11485737; IDA PMID:11780147; IEA; IBA
- NFATC3 (nuclear factor of activated T cells 3): enables, IDA PMID:15173172; IBA
- NFE2L1: enables, IDA PMID:8932385; IDA PMID:9421508; IEA; IBA
- NFIA: enables, IDA PMID:17010934; IBA
- NFIB: enables, IDA PMID:19540848; IBA; IEA
- NFIC: enables, IDA PMID:1524678; IBA
- NFIL3: enables, IDA PMID:1620116; IEA
- NFKB1: enables, IDA PMID:1406630; IDA (part of canonical NF-kappaB signal transduction; part of positive regulation of transcription by RNA polymerase II) PMID:23811396; IMP PMID:26801246; IBA; 1 more
- NFKB2: enables, IDA PMID:12835724; IBA; IEA
- NFYA (nuclear transcription factor Y subunit alpha): contributes to, IDA (has input HSPA5) PMID:11256944 | enables, ISS; IEA
- NFYB: contributes to, IDA (has input HSPA5) PMID:11256944; IBA | enables, IDA PMID:11306579
- NFYC: contributes to, IDA (has input HSPA5) PMID:11256944; IBA | enables, IEA
- NKRF: enables, IDA (has input IFNB1) PMID:10562553
- NKX2-5: enables, IMP PMID:15649947; IDA PMID:22849347; IDA PMID:26926761; IBA; 2 more
- NKX2-6: enables, IMP PMID:15649947; IBA
- NKX2-8: enables, IDA PMID:12167706; IBA
- NKX3-1: enables, IDA (has input VEGFC) PMID:18974119; IBA
- NKX6-3: enables, IDA (has input BAK1; has input BBC3; has input BNIP3; has input PDCD4; has input GKN1) PMID:26314965; IBA
- NLRC5: enables, IDA PMID:20639463
- NPAS4: enables, IDA PMID:14701734; IEA
- NR1D1: enables, IDA PMID:15761026; IMP PMID:8622974; IBA
- NR1D2: enables, IDA PMID:17892483; IDA PMID:17996965; IBA; IEA
- NR1H2: enables, IDA PMID:9013544; IBA; IEA
- NR1H4: enables, IDA PMID:21757002; IBA
- NR1I3: enables, TAS PMID:9783588; IBA
- NR2C2: enables, IDA (has input LHCGR) PMID:10644740; IBA
- NR2E3: enables, IDA PMID:10220376; IBA
- NR2F1: enables, IDA (has input LHCGR) PMID:10644740; IBA
- NR3C1: enables, IDA PMID:16728402
- NRF1 (nuclear respiratory factor 1): enables, IDA PMID:19674972; IDA (has input IDE) PMID:23525105; ISS; IBA
- NRIP1: enables, IDA PMID:21628546
- NRL: enables, IDA PMID:17335001; IDA PMID:8552602; IBA
- NSD1 (nuclear receptor binding SET domain protein 1): enables, IDA PMID:20837538
- OGG1: enables, IDA PMID:27251462
- ONECUT2: enables, IDA PMID:11478782; IBA; IEA
- OTX1: enables, IDA PMID:18849347; IBA
- OTX2 (orthodenticle homeobox 2): enables, IDA PMID:12559959; IBA
- PAX6 (paired box 6): enables, IDA PMID:20592023; IDA (part of positive regulation of miRNA transcription; occurs in neural stem cell) PMID:24802670; IBA; IEA
- PAX8: enables, IDA PMID:9388203; IBA
- PER1: enables, IDA PMID:18411297
- PGR: enables, IDA PMID:17785366
- PHOX2B: enables, IDA PMID:16144830
- PLAG1: enables, IDA PMID:10646861; IBA
- POU2F1: enables, IMP PMID:10329190; IMP PMID:10541551; IMP PMID:11380252; IDA PMID:25802280; 1 more
- POU2F3 (POU class 2 homeobox 3): enables, IMP PMID:12624109; IBA
- POU4F2: enables, IDA PMID:17637757; IDA PMID:21241485; IBA
- POU4F3: enables, IDA PMID:15465029; IBA
- PPARA: enables, IDA PMID:9748239; IBA; IEA
- PPARG: enables, IDA (part of positive regulation of miRNA transcription) PMID:25704091; IBA
- PRDM1: enables, IDA PMID:1851123; IBA
- PRDM4: enables, ISS
- PRDM5: enables, IDA PMID:17636019
- PRRX1: enables, IDA PMID:1509260; IBA; IEA
- RARA: enables, IDA PMID:20080953; IDA (has input RNAcentral:URS00000AF93C_9606) PMID:21131358; IMP (part of negative regulation of miRNA transcription) PMID:28122350; IBA
- RAX: enables, IDA PMID:10625658; IBA
- RAX2: enables, IDA PMID:15028672; IBA
- RBMX: enables, IDA PMID:18541147
- RBPJ: enables, IDA PMID:16691198; IEA; IBA
- REL: enables, IDA PMID:1406630; IBA; IEA
- RELA: enables, IDA PMID:1406630; IDA PMID:17350185; IGI with NTS PMID:21806946; IDA (occurs in T cell) PMID:23729669; 5 more
- RELB: enables, IDA (occurs in T cell) PMID:23729669; ISS; IBA; IEA
- REST: enables, IDA PMID:17984088; IMP (occurs in ventricular cardiac muscle cell; part of negative regulation of miRNA transcription) PMID:33108349; IDA PMID:8568247
- RFX4: enables, IDA PMID:16893423; IBA
- RORA: enables, IDA PMID:21628546; IBA; IEA
- RORC: enables, IDA (has input FOXP3) PMID:20427770; IBA
- RREB1: enables, IMP (occurs in erythroid lineage cell; has input ENSEMBL:ENST00000252951) PMID:20133935; IBA
- RUNX1: enables, IDA PMID:17377532; IBA
- RUVBL2: enables, IDA PMID:23637611
- RXRA: enables, IDA PMID:12037571; TAS; IEA
- SARS1: enables, IDA PMID:24940000
- SIX1 (SIX homeobox 1): enables, IDA PMID:15141091; IMP PMID:15141091; IBA
- SIX3: enables, IDA PMID:18836447; IBA; IEA
- SIX6: enables, IDA PMID:18836447; IBA; IEA
- SKIL (SKI like proto-oncogene): enables, IDA PMID:10531062; IBA
- SMAD1: enables, IDA PMID:12270938; IDA PMID:20147459; IBA; IEA
- SMAD2: enables, IDA (part of transforming growth factor beta receptor signaling pathway) PMID:31582430; IDA PMID:9389648; IBA
- SMAD3: enables, IDA PMID:18832382; IDA (has input SNAI1) PMID:18832382; IDA PMID:21947082; IDA (occurs in smooth muscle cell of the carotid artery) PMID:24378993; 2 more
- SMAD4: enables, IDA PMID:18832382; IDA PMID:31582430; IDA PMID:9389648; IBA; 1 more
- SMAD5: enables, IDA PMID:28369590; IBA; IEA
- SMAD9: enables, TAS PMID:25534700; IBA
- SNAPC3: contributes to, IBA
- SNAPC4: contributes to, IBA
- SOX1: enables, IDA PMID:20049565; IBA; IEA
- SOX11: enables, IDA PMID:19808959; IDA (has input SETMAR; has input DBN1; has input HILPDA) PMID:21124928; IBA
- SOX18: enables, IDA PMID:22292085; IBA
- SOX30: enables, IDA PMID:10359848
- SOX4: enables, IDA PMID:20049565; IBA; IEA
- SOX9: enables, IDA PMID:20530484; IDA (occurs in aortic valve) PMID:22110751; IBA; IEA
- SP1: enables, IDA (has input BACE1) PMID:14701757; IDA PMID:16691198; IDA PMID:21659522; ISS; 3 more
- SP2 (Sp2 transcription factor): enables, IDA (has input NCBI_Gene:13026) PMID:10744779; IBA
- SP3: enables, IBA; IEA; ISS PMID:10362258
- SPI1: enables, IDA PMID:20139074; ISS; IEA
- SPIB: enables, IMP (has input NCBI_Gene:111519) PMID:10196196
- SREBF2: enables, IDA PMID:15358760; IBA
- SRF: enables, IDA PMID:1509260; ISS; IEA
- ST18: enables, IDA PMID:18676404
- STAT1 (signal transducer and activator of transcription 1): enables, IDA PMID:18035482; IDA PMID:21268089; IBA
- STAT3 (signal transducer and activator of transcription 3): enables, IDA PMID:19390056; IBA
- TBX18: enables, IEA; ISS; IBA
- TBX2: enables, IDA PMID:11111039; IDA (has input CDKN2A) PMID:12000749; IDA (has input ADAM10) PMID:30599067; IEA; 1 more
- TBX3: enables, IDA PMID:11689487; IDA (has input CDKN2A) PMID:12000749; IDA (occurs in heart) PMID:22130515; IEA; 1 more
- TBX5: enables, IDA PMID:26926761; IEA; ISS (part of DNA-binding transcription activator activity, RNA polymerase II-specific; occurs in His-Purkinje system); IBA
- TBXT: enables, IDA PMID:21632880; IEA; ISS; IBA
- TCF12: enables, IDA PMID:11802795; IBA
- TCF15: contributes to, IEA
- TCF3: enables, IDA PMID:14576336; IBA
- TCF4: enables, IDA PMID:12651860; IBA; IEA; ISS PMID:8978694
- TCF7L2: enables, IDA PMID:19443654; IBA
- TCFL5: enables, IDA (has input CD2) PMID:12923186; IBA
- TEAD1: enables, IMP PMID:26045994; IBA; IEA
- TET1: enables, IDA PMID:21496894; IDA PMID:27251462
- TET3: enables, IDA PMID:23217707
- TFAP2A: enables, IDA PMID:21084835; IDA PMID:7555706; IDA PMID:7559606; IDA PMID:9520389
- TFAP2B: enables, IDA PMID:7555706; IEA
- TFAP2C: enables, IDA PMID:24413532; IEA
- TFCP2L1: enables, IDA PMID:10644752; IBA
- TGIF1: enables, IDA PMID:10764806; IBA
- THAP1 (THAP domain containing 1): enables, IDA (has input RRM1) PMID:17003378; IBA
- THAP11: enables, IDA (has input MYC) PMID:19008924; IBA
- TOP1: enables, IDA PMID:22904072
- TP53: enables, IDA (part of positive regulation of DNA-templated transcription; part of DNA-binding transcription activator activity; has input RNAcentral:URS0000446722_9606) PMID:22578566; IDA PMID:24289924; ISS; IBA; 1 more
- TP73: enables, IDA PMID:16343436; IBA
- UBP1: enables, IDA PMID:10644752; IDA PMID:8114710; IBA
- WBP2: enables, IMP PMID:23233354
- WIZ: enables, IDA PMID:25789554; IBA
- WT1: enables, IDA (has input DNMT3A; part of positive regulation of transcription by RNA polymerase II) PMID:23042785; IBA
- XBP1: enables, ISS
- YY1: enables, IDA (occurs in regular atrial cardiac myocyte) PMID:30241939; IBA; IEA
- ZBED1: enables, IDA (has input RPS6) PMID:17220279
- ZBTB16: enables, IDA PMID:10688654; IDA PMID:12802276; IBA

GO term: RNA polymerase II cis-regulatory region sequence-specific DNA binding
Binding to a specific upstream regulatory DNA sequence (transcription factor recognition sequence or binding site) located in cis relative to the transcription start site (i.e., on the same strand of DNA) of a gene transcribed by RNA polymerase II.
Identifier: GO:0000978
Parent terms: is a RNA polymerase II transcription regulatory region sequence-specific DNA binding; is a cis-regulatory region sequence-specific DNA binding
Child terms with annotated genes: serum response element binding (1); sterol response element binding (3); estrogen response element binding (11); cAMP response element binding (13); carbohydrate response element binding (1); retinoic acid-responsive element binding (7); vitamin D response element binding (3); E-box binding (60); N-box binding (1)
